Organism: Rattus norvegicus
Source: miEAA, miRWalk Pathways mature

microRNAs (11):
rno-miR-124-3p, rno-miR-125a-5p, rno-miR-132-3p, rno-miR-24-3p, rno-miR-290, rno-miR-292-5p, rno-miR-29b-3p, rno-miR-338-3p, rno-miR-384-5p, rno-miR-494-3p, rno-miR-664-3p

microRNA set: rno04670 Leukocyte transendothelial migration
